# negative regulation of purine nucleotide metabolic process

Organism: Homo sapiens
Source: Harmonizome dataset GO Biological Process Annotations
Set type: biological process
Association: gene-biological process associations from curated gene annotations
Measurement: association by literature curation

Any process that stops, prevents or reduces the frequency, rate or extent of purine nucleotide metabolic process. (Gene Ontology, GO_1900543)

Genes (44):
EDN1, AKAP6, DRD2, HTR1B, P2RY13, LTB4R2, SNCA, PID1, OPRM1, NHERF4, PPIF, ADRA2A, HRH3, GRM7, MLXIPL, NPR3, SSTR4, DRD4, PRKCA, GNAI3, NPY2R, DRD3, GPR87, GRM8, HTR1E,
HRH4, EDNRB, CCR2, GALR1, GALR2, MAPK7, APLP1, GNAI2, DNAJC15, EDNRA, GRM3, GABBR1, GABBR2, EGLN1, GRM2, PALM, PDE2A, FLCN, GALR3

Link: http://amigo.geneontology.org/amigo/term/GO:1900543
